Organism: Homo sapiens
Source: miEAA, miRWalk GO mature

microRNAs (35):
hsa-miR-1-3p hsa-miR-106b-5p hsa-miR-10a-3p hsa-miR-1180-3p hsa-miR-122-5p hsa-miR-130b-3p hsa-miR-137-3p hsa-miR-142-3p hsa-miR-149-5p hsa-miR-155-5p hsa-miR-183-5p hsa-miR-185-5p hsa-miR-186-5p hsa-miR-18a-5p hsa-miR-193b-3p hsa-miR-195-5p hsa-miR-204-5p hsa-miR-216a-5p hsa-miR-222-3p hsa-miR-224-5p hsa-miR-25-3p hsa-miR-26a-5p hsa-miR-29a-3p hsa-miR-29b-3p hsa-miR-29c-3p
hsa-miR-328-3p hsa-miR-330-3p hsa-miR-335-5p hsa-miR-375-3p hsa-miR-484 hsa-miR-562 hsa-miR-608 hsa-miR-615-3p hsa-miR-92a-3p hsa-miR-93-3p

microRNA set: GO0035088 establishment or maintenance of apical basal cell polarity
